Organism: Caenorhabditis elegans
Source: Alliance of Genome Resources disease annotations
Evidence codes: IEA electronic annotation

Associated genes (1):
- gpi-1 (Glucose-6-phosphate isomerase): implicated via orthology, IEA based on GPI (Hsa)

Disease: congenital nonspherocytic hemolytic anemia 4
A congenital nonspherocytic hemolytic anemia that has material basis in homozygous or compound heterozygous mutation in the PHI gene (GPI) on chromosome 19q13.
Identifier: DOID:0051005
Synonyms: CNSHA4; DISORDER OF GLYCOLYSIS; GPI-RELATED CONDITION; HEMOLYTIC ANEMIA DUE TO GLUCOPHOSPHATE ISOMERASE DEFICIENCY; Nonspherocytic Hemolytic Anemia due to Glucose Phosphate Isomerase Deficiency
Parent terms: is a autosomal recessive disease; is a congenital nonspherocytic hemolytic anemia; is a inherited metabolic disorder
